Organism: Schizosaccharomyces pombe
Source: Gene Ontology annotations
Aspect: cellular component
Evidence codes: IBA biological aspect of ancestor

Genes annotated directly (1):
- lsc2: part of, IBA

Further genes annotated to more specific terms (1):
SPOM_SPAC16E8.17C

GO term: succinate-CoA ligase complex
A heterodimeric enzyme complex, usually composed of an alpha and beta chain. Functions in the TCA cycle, hydrolyzing succinyl-CoA into succinate and CoA, thereby forming ATP or GTP.
Identifier: GO:0042709
Parent terms: is a tricarboxylic acid cycle heteromeric enzyme complex
Child terms with annotated genes: succinate-CoA ligase complex (ADP-forming) (2)
